Gene list: genital disc development (GO:0035215)
Species: Drosophila melanogaster
Database: FlyEnrichr library GO Biological Process GeneRIF Predicted zscore
Set type: genes predicted for the term from their co-expression with genes already linked to it

Genes (43):
Ada2a, alpha-Spec, aop, arm, babo, bowl, br, brk, Cirl, Dark, DIP2, ec, emc, fra, ft, Ge-1, Hem, ihog, Kdm2, kto, kug, kuz, Lam, Map205, mthl5,
Nrx-IV, pk, pod1, Psi, robo1, sano, sd, sinu, Sos, spi, Src42A, stan, tara, Tollo, tsh, unc-5, Vang, Wnt5
